Organism: Rattus norvegicus
Source: Gene Ontology annotations
Aspect: biological process
Evidence codes: ISO sequence orthology

Genes annotated directly (1):
- Fam3d (FAM3 metabolism regulating signaling molecule D): acts upstream of or within, ISO

Further genes annotated to more specific terms (5):
- Elane (elastase, neutrophil expressed)
- Klk5 (kallikrein related-peptidase 5)
- Klk7 (kallikrein-related peptidase 7)
- Lgals4 (galectin 4)
- Mmp7 (matrix metallopeptidase 7)

GO term: antimicrobial peptide biosynthetic process
The chemical reactions and pathways resulting in the formation of an antimicrobial peptide. Such peptides may have protective properties against bacteria, fungi, viruses, or protozoa.
Identifier: GO:0002777
Parent terms: is a peptide biosynthetic process; part of antimicrobial peptide production
Child terms with annotated genes: antibacterial peptide biosynthetic process (5)
